# (2E,6E)-farnesyl diphosphate synthase activity

Organism: Aspergillus nidulans FGSC A4
Source: Gene Ontology annotations
Aspect: molecular function
Evidence codes: IBA biological aspect of ancestor; IEA electronic annotation; ISS sequence or structural similarity

Catalysis of the reaction: (2E)-geranyl diphosphate + isopentenyl diphosphate = (2E,6E)-farnesyl diphosphate + diphosphate.

Genes annotated directly (3):
- ANIA_01592 (FPP/GGPP synthase family protein): enables, IEA; ISS
- ANIA_08143 (FPP/GGPP synthase family protein): enables, IEA
- erg20 (bifunctional (2E,6E)-farnesyl diphosphate synthase/dimethylallyltranstransferase): enables, IBA

Identifier: GO:0004337
Synonyms: farnesyl diphosphate synthase activity; farnesyl pyrophosphate synthetase activity; farnesyl-diphosphate synthase activity; geranyltranstransferase activity
Parent terms: is a prenyl diphosphate synthase activity
